Posterior polar cataract
Homo sapiens, DisGeNET, all sources

UMLS: C1850191
Class: Finding

Score 0.3 or more (1):
- CRYAB (crystallin alpha B)

Score 0.1 to 0.3 (7):
APC, BBS2, EPHA2, PITX3, VIM, ITM2B, ZBTB20
